GO term: side of membrane
Species: Mus musculus
Database: Gene Ontology annotations
Description: A cellular component consisting of one leaflet of a membrane bilayer and any protein embedded or anchored in it or attached to its surface.
Identifier: GO:0098552
Parent terms: is a cellular anatomical structure; part of membrane
Child terms with annotated genes: external side of plasma membrane (490); cytoplasmic side of membrane (263); lumenal side of membrane (47)
Aspect: cellular component
Further genes annotated only to more specific terms: 772
Evidence codes: IEA electronic annotation

Genes annotated directly (1):
- Ptprc (protein tyrosine phosphatase receptor type C): located in, IEA
